Organism: Mus musculus
Source: miEAA, miRWalk GO mature

microRNAs (5):
- mmu-miR-324-3p
- mmu-miR-340-5p
- mmu-miR-362-5p
- mmu-miR-758-3p
- mmu-miR-9-5p

microRNA set: GO0010870 positive regulation of receptor biosynthetic process
